Compounds and their targets, Probes & Drugs
Organism: Homo sapiens

AMI-1 (free acid): PRMT1 (inhibitor; biochemical pActivity 5.06; cellular pActivity 4.11); SIRT1 (biochemical pActivity 4.5); RMTA (biochemical pActivity 4.47; cellular pActivity 4.06)
PD128693: PRMT3 (biochemical pActivity 6.54)
UNC 2327: PRMT3 (biochemical pActivity 6.76); BAZ1A (cellular pActivity 4.59)
SGC707: PRMT3 (inhibitor, allosteric modulator; biochemical pActivity 7.28; cellular pActivity 5.84)
PMID22795084C1: PRMT3 (inhibitor; biochemical pActivity 5.6)
TNG908: PRMT5 (binding agent, inhibitor; biochemical pActivity 8.72; cellular pActivity 8.05); WDR77 (biochemical pActivity 8.26)
PRMT7-IN-1: PRMT5 (biochemical pActivity 4.3); PRMT7 (biochemical pActivity 5.3; cellular pActivity 5.08)
PD217145: PRMT5 (biochemical pActivity 4.52); WDR77 (biochemical pActivity 4.52; cellular pActivity 5.0)
PD217318: PRMT5 (biochemical pActivity 4.52); WDR77 (biochemical pActivity 4.52; cellular pActivity 5.0)
WAY-301511: PRMT5 (biochemical pActivity 4.64)
PD216786: PRMT5 (biochemical pActivity 4.6; cellular pActivity 5.0); WDR77 (biochemical pActivity 4.6; cellular pActivity 5.0)
PD217154: PRMT5 (biochemical pActivity 4.6; cellular pActivity 5.0); WDR77 (biochemical pActivity 4.6; cellular pActivity 5.0)
PD217176: PRMT5 (biochemical pActivity 4.6; cellular pActivity 5.0); WDR77 (biochemical pActivity 4.6; cellular pActivity 5.0)
PD224740: PRMT5 (biochemical pActivity 4.92); RIOK1 (biochemical pActivity 4.92); WDR77 (cellular pActivity 5.16)
PD217622: PRMT5 (biochemical pActivity 5.26); WDR77 (biochemical pActivity 5.26)
PD217669: PRMT5 (biochemical pActivity 5.26); WDR77 (biochemical pActivity 5.26)
PD218214: PRMT5 (biochemical pActivity 5.26); WDR77 (biochemical pActivity 5.26)
PD217771: PRMT5 (biochemical pActivity 5.26); WDR77 (biochemical pActivity 5.26; cellular pActivity 6.0)
PD217841: PRMT5 (biochemical pActivity 5.26); WDR77 (biochemical pActivity 5.26; cellular pActivity 6.0)
PD217110: PRMT5 (biochemical pActivity 5.26; cellular pActivity 6.0); WDR77 (biochemical pActivity 5.26; cellular pActivity 6.0)
PRMT5-IN-29: PRMT5 (biochemical pActivity 5.71); WDR77 (biochemical pActivity 5.71)
MS4322: PRMT5 (biochemical pActivity 6.16; cellular pActivity 6.85); WDR77 (biochemical pActivity 7.75)
EPZ015666: PRMT5 (biochemical pActivity 6.18); WDR77 (biochemical pActivity 6.18)
PD217544: PRMT5 (biochemical pActivity 6.26); WDR77 (biochemical pActivity 6.26)
PD218213: PRMT5 (biochemical pActivity 6.26); WDR77 (biochemical pActivity 6.26)
PD217375: PRMT5 (biochemical pActivity 6.26); WDR77 (biochemical pActivity 6.26; cellular pActivity 7.0)
PD217129: PRMT5 (biochemical pActivity 6.26; cellular pActivity 7.0); WDR77 (biochemical pActivity 6.26; cellular pActivity 7.0)
PD217715: PRMT5 (biochemical pActivity 6.26; cellular pActivity 7.0); WDR77 (biochemical pActivity 6.26; cellular pActivity 7.0)
PD217731: PRMT5 (biochemical pActivity 6.26; cellular pActivity 7.0); WDR77 (biochemical pActivity 6.26; cellular pActivity 7.0)
PD218292: PRMT5 (biochemical pActivity 6.26; cellular pActivity 7.96); WDR77 (biochemical pActivity 6.26; cellular pActivity 7.96)
EPZ004777: PRMT5 (biochemical pActivity 6.3); PRMT7 (cellular pActivity 5.12); DOT1L (inhibitor; biochemical pActivity 9.4; cellular pActivity 6.62)
MRTX-1719: PRMT5 (biochemical pActivity 6.39); WDR77 (biochemical pActivity 6.39)
PRMT5-IN-31: PRMT5 (biochemical pActivity 6.51)
MRTX9768: PRMT5 (biochemical pActivity 7.42); WDR77 (biochemical pActivity 7.42)
PRMT5-IN-1: PRMT5 (biochemical pActivity 7.58; cellular pActivity 7.92); PRMT1 (biochemical pActivity 7.51); WDR77 (cellular pActivity 7.61)
EPZ015666: PRMT5 (biochemical pActivity 7.59; cellular pActivity 7.5); WDR77 (biochemical pActivity 7.59; cellular pActivity 7.5)
PEMRAMETOSTAT: PRMT5 (biochemical pActivity 8.01); WDR77 (biochemical pActivity 8.01)
EPZ015938: PRMT5 (biochemical pActivity 8.21)
GSK591: PRMT5 (biochemical pActivity 8.21; cellular pActivity 8.4); WDR77 (biochemical pActivity 8.21; cellular pActivity 8.4)
PRT543: PRMT5 (biochemical pActivity 8.37); WDR77 (biochemical pActivity 8.0; cellular pActivity 8.68)
